oligopeptide export from mitochondrion
Saccharomyces cerevisiae S288C, Gene Ontology annotations

The process in which an oligopeptide is transported out of the mitochondrial matrix. Oligopeptides are molecules that contain a small number (2 to 20) of amino-acid residues connected by peptide linkages.

Identifier: GO:0090374
Parent terms: is a oligopeptide transmembrane transport
Aspect: biological process
Evidence codes: IBA biological aspect of ancestor; IMP mutant phenotype; ISA sequence alignment

Genes annotated directly (3):
- MDL1 (ATP-binding cassette permease MDL1): involved in, IMP PMID:11251115; IBA
- MDL2 (ATP-binding cassette permease MDL2): involved in, IBA; ISA PMID:11251115
- STE6 (ATP-binding cassette a-factor transporter STE6): involved in, IBA
